Organism: Pseudomonas aeruginosa PAO1
Source: Gene Ontology annotations
Aspect: molecular function
Evidence codes: IBA biological aspect of ancestor; IEA electronic annotation

Genes annotated directly (2):
- desB (acyl-CoA desaturase): enables, IBA
- desA (delta-9 fatty acid desaturase DesA): enables, IEA

GO term: oxidoreductase activity, acting on paired donors, with oxidation of a pair of donors resulting in the reduction of molecular oxygen to two molecules of water
Catalysis of an oxidation-reduction (redox) reaction in which hydrogen or electrons are transferred from each of two donors, and molecular oxygen is reduced to two molecules of water.
Identifier: GO:0016717
Parent terms: is a oxidoreductase activity, acting on paired donors, with incorporation or reduction of molecular oxygen
